# negative regulation by host of viral glycoprotein metabolic process

Organism: Sus scrofa
Source: Gene Ontology annotations
Aspect: biological process
Evidence codes: IEA electronic annotation

A process in which a host organism stops, prevents or reduces the frequency, rate or extent of viral glycoprotein metabolic process.

Genes annotated directly (2):
- APCS (amyloid P component, serum): involved in, IEA
- PTX3 (pentraxin 3): involved in, IEA

Identifier: GO:0044871
Parent terms: is a host-mediated suppression of viral proces; is a modulation by host of viral glycoprotein metabolic process; is a negative regulation of viral process; is a negative regulation of glycoprotein metabolic process
